histone H3K27me3 reader activity
Gallus gallus, Gene Ontology annotations

A histone reader that recognizes a histone H3 trimethylated at lysine 27.

Identifier: GO:0061628
Parent terms: is a histone H3 reader activity
Aspect: molecular function
Evidence codes: IBA biological aspect of ancestor; IEA electronic annotation

Genes annotated directly (6):
- CBX8 (chromobox 8): enables, IEA
- CDYL (chromodomain Y-like): enables, IBA
- CHD5 (chromodomain helicase DNA binding protein 5): enables, IEA
- HDGFRP2 (hepatoma-derived growth factor-related protein 2): enables, IBA; IEA
- LRWD1 (leucine rich repeats and WD repeat domain containing 1): enables, IEA
- TAF7 (TATA-box binding protein associated factor 7): contributes to, IEA
